# glycerophosphodiester phosphodiesterase activity

Organism: Aspergillus nidulans FGSC A4
Source: Gene Ontology annotations
Aspect: molecular function
Evidence codes: IEA electronic annotation

Catalysis of the reaction: a glycerophosphodiester + H2O = an alcohol + sn-glycerol 3-phosphate.

Genes annotated directly (3):
- ANIA_00137 (glycerophosphocholine phosphodiesterase): enables, IEA
- ANIA_00484 (glycerophosphodiester phosphodiesterase family protein): enables, IEA
- phoC (putative cyclin dependent kinase inhibitor Pho81): enables, IEA

Identifier: GO:0008889
Parent terms: is a phosphoric diester hydrolase activity
